Liver Cirrhosis
Homo sapiens, miEAA, miRWalk Diseases mature

microRNAs (7):
hsa-miR-224-5p, hsa-miR-18a-5p, hsa-miR-125a-5p, hsa-miR-200a-3p, hsa-miR-199a-5p, hsa-miR-195-5p, hsa-miR-199a-3p
